GO term: interleukin-27 receptor binding
Species: Homo sapiens
Database: Gene Ontology annotations
Description: Binding to an interleukin-27 receptor.
Identifier: GO:0045523
Parent terms: is a cytokine receptor binding
Aspect: molecular function
Evidence codes: IBA biological aspect of ancestor; IDA direct assay; IEA electronic annotation; ISS sequence or structural similarity

Genes annotated directly (2):
- IL27 (interleukin 27): enables, IEA; ISS; IBA
- EBI3 (Epstein-Barr virus induced 3): enables, IBA; IEA

Complexes and other annotated entities (1):
- Interleukin-27 complex: enables, IDA PMID:35579417
